Organism: Homo sapiens
Source: Harmonizome dataset GAD Gene-Disease Associations
Set type: disease
Association: gene-disease associations curated from genetic association studies
Measurement: genetic association by data aggregation from genome-wide association and other genetic association studies

Genes (13):
- AKT2 (AKT serine/threonine kinase 2)
- AKT3 (AKT serine/threonine kinase 3)
- AKT1 (AKT serine/threonine kinase 1)
- CYP2D6 (cytochrome P450 family 2 subfamily D member 6 (gene/pseudogene))
- KRAS (KRas proto-oncogene, GTPase)
- NRAS (NRAS proto-oncogene, GTPase)
- VEGFA (vascular endothelial growth factor A)
- PTEN (phosphatase and tensin homolog)
- HRAS (HRas proto-oncogene, GTPase)
- BRAF (B-Raf proto-oncogene, serine/threonine kinase)
- PDPK1 (3-phosphoinositide dependent protein kinase 1)
- RET (ret proto-oncogene)
- PIK3CA (phosphatidylinositol-4,5-bisphosphate 3-kinase catalytic subunit alpha)

Gene list: adenocarcinoma, papillary; thyroid neoplasm; thyroid neoplasms
disease cluster belonging to disease group cancer (Genetic Association Database)
